Gene set: MP_INCREASED_DENDRITIC_SPINE_LENGTH
Species: Mus musculus
Database: MSigDB 2026.2.Mm, Mammalian Phenotype Ontology
Description: increase in the distance from the base to head of a dendritic spine
Exact source: MP:0020510

Members (9):
- Smc3 (structural maintenance of chromosomes 3)
- Hivep2 (human immunodeficiency virus type I enhancer binding protein 2)
- Nexmif (neurite extension and migration factor)
- Capza2 (capping actin protein of muscle Z-line subunit alpha 2)
- Lrrtm1 (leucine rich repeat transmembrane neuronal 1)
- Rock2 (Rho-associated coiled-coil containing protein kinase 2)
- Foxo6 (forkhead box O6)
- Trap1 (TNF receptor-associated protein 1)
- Vrk3 (vaccinia related kinase 3)
